Organism: Mus musculus
Source: Gene Ontology annotations
Aspect: biological process
Evidence codes: ISO sequence orthology

Genes annotated directly (1):
- Ogg1 (8-oxoguanine DNA-glycosylase 1): acts upstream of or within, ISO PMID:19506022

GO term: negative regulation of double-strand break repair via single-strand annealing
Any process that stops, prevents or reduces the frequency, rate or extent of double-strand break repair via single-strand annealing.
Identifier: GO:1901291
Synonyms: down regulation of double-strand break repair via single-strand annealing; down-regulation of double-strand break repair via single-strand annealing; downregulation of double-strand break repair via single-strand annealing
Parent terms: is a negative regulation of double-strand break repair
Regulates: negatively regulates double-strand break repair via single-strand annealing
